GLIS2 (GLIS family zinc finger 2)
Homo sapiens, ChEA3 tissue library, endocrine glands

Content: genes co-expressed with the factor in samples of this tissue

Co-expressed genes (300):
SCAF1, PAF1, ATXN2L, TMEM184B, WDTC1, RHOD, HDAC11, PIGT, MLLT1, SCAMP2, TEAD3, FKBP8, SMO, RAI2, PRKCSH, RIPOR1, RNPEPL1, PXN, IQSEC2, CD248, HSPB1, ZNF865, SORBS3, BCL3, KCTD11,
GSK3A, ACTR1B, WBP2, TMEM214, DLGAP4, CLTB, STUB1, SELENOM, P3H3, CDIPT, TFE3, LMCD1, SPINT1, CAPNS1, GNB2, GAS6, TICAM1, KIF1C, PCBP1, ABHD8, CTDNEP1, SLC25A23, TNK1, DNAJB2, PTMS,
PDE4A, ITM2C, CSNK1D, CAPZB, TLE5, TGFB1, TTC9, TRAPPC1, PCIF1, NUCB1, RNF187, LMTK3, MIR1199, LSR, SERINC2, FLOT2, HABP4, PPP1R9B, DBNDD2, ATN1, MALL, GRIK5, CRTC2, PACS1, PIP5K1C,
KIFC3, CRB3, CCDC92, EEIG1, MICALL1, TNIP1, TRIM47, SDF4, SLC4A3, PJA1, CHID1, RAB11FIP3, DMTN, PRR14, GPR143, CENPB, N4BP3, SH3BP5L, RALY, HMCES, CPTP, ARL8A, GAA, SHB, NOMO2,
SLC4A2, NECTIN2, PRR36, ABCA3, SH3GL1, FBRS, PRR18, CERCAM, FURIN, PRXL2B, RAB11FIP5, PDZD4, ARHGDIA, FOXP4, CCDC9, EFS, NPM2, ATP13A2, RAB11B, TAF6, PKP3, RAB5B, PRSS22, OS9, S100A11,
TRIOBP, HOMER3, RTKN, AC018755.16, PTPA, DDRGK1, ABCG4, SHKBP1, ZNF777, LRP10, CHMP6, DCTN1, MDFI, PTPN23, MGAT4B, RAB7A, ZNF575, CDK16, PPP1R12C, FBXO31, ANO9, KRTCAP3, PCBP4, B3GALT6, TEX261,
EML2, MAN2A2, ARHGAP1, MARK2, PGAP6, PPARD, AGAP3, TNIP2, PPP2R5B, GTF2F1, PRSS8, AXIN1, ARF3, PGRMC2, PERP, RP13-608F4.5, METRNL, PRRG2, MINK1, GIT1, FAM89B, ZMYND15, FBXO2, SACK1H, CLSTN3,
FIGNL2, ZER1, PCGF2, PNPLA6, IGSF8, GPR162, SEPTIN5, ZYX, ESPN, LMF2, TSPAN9, ZBTB45P2, FBXW4, DAXX, TMEM129, PPP1R11, ANXA11, CLIC6, SELENON, RP5-1187M17.10, FAM86EP, BCL2L2, FAM110A, SCMH1, WDR24,
B4GALNT3, PDAP1, TRADD, TMED9, DDR1, YPEL5, CBLC, C22orf23, LYNX1, CD151, SMKR1, LRRN2, TMEM61, SYNGR2, DAP, NFIC, DUS3L, ARSA, ZBTB22, ST14, PDGFB, RELB, RFNG, PEX5, TPRN,
PIEZO1, C1orf122, ZNF784, CSNK1G2, ABL1, SLC44A2, HCG4, CHPF, CADM4, RP11-274B21.12, CDK18, PSMB8, F8A1, CLDN4, KDELR1, VPS9D1, TRIM8, NFKB2, ESRRA, MAPK13, PRR12, STAP2, ARTN, GNB1, DIPK1B,
DAPK3, MMP24OS, GIPC1, PPM1J, CA11, TBC1D25, EIF6, CTD-2331H12.5, UNC119B, ATP13A1, ANXA4, RIC8A, TNFRSF12A, ZDHHC8, MAZ, ZNF768, MYDGF, TNFRSF18, ZNF213, HSPB8, EPOP, ATXN7L3, DENND1C, ERICH5, FIZ1,
TNFSF12, PKN1, GPRC5B, PIM3, TMEM63B, FOXS1, BSPRY, SLC27A3, FBXL16, MYPOP, DDX54, IL23A, MEF2D, KRABD3, NUDT14, ITPK1, C3orf36, ACTN4, SLC12A4, CSRP1, CCNQ, VANGL2, ZBTB4, RP11-456N14.6, PCDHGC3
